# GOBP_COLLAGEN_ACTIVATED_SIGNALING_PATHWAY

Organism: Mus musculus
Source: MSigDB 2026.2.Mm, GO biological process

collagen-activated signaling pathway

Members (17):
Col1a1, Col4a1, Col4a2, Col4a3, Col4a5, Col4a6, Ddr1, Ddr2, Enpp1, Gp6, Itga11, Itga2, Jak2, Oscar, Syk, Tspan9, Ubash3b

Exact source: GO:0038065
